LINC01337
Homo sapiens, Enrichr library lncHUB lncRNA Co-Expression

Set type: genes whose expression correlates most with the named gene across public RNA-seq samples
Resource: https://amp.pharm.mssm.edu/lnchub/

Genes (100):
ACAP1 AP4B1 ARHGAP4 AURKB BCL2L2-PABPN1 BRICD5 C1orf159 C3orf62 CARMIL2 CCDC12 CDK3 CENPM CHKB-CPT1B CHTF18 CLASRP COMMD4 CXorf65 CXXC1 DDX39A DEF6 DMAP1 DPH7 DYNC2I2 E2F2 EXOSC8
EXOSC9 FAM193B FANCA GADD45GIP1 H2AX HMGB2 INTS11 IRF3 KIF22 KLHDC4 KRI1 LENG1 LIMD2 LOC102724594 LSM7 MND1 MUTYH MXD3 NEIL1 NOL12 NPIPA2 NPIPA8 NPIPB11 NPIPB12 NR2C2AP
NUDT1 P2RY11 PABPN1 PAXX PCLAF PET100 PHKG2 PIDD1 PLAC8L1 PMFBP1 POLA2 PPP1R35 PPP2R3B PRMT7 PSMC3IP PTTG1 PTTG2 QTGAL RAD54L RAD9A RPLP2 SAC3D1 SAMD1 SAPCD1 SEPTIN1
SETD6 SFI1 SNRPA SPC24 SRRT SSNA1 SYCE2 TAFAZZIN TBC1D10C TEDC1 TEDC2 TEPSIN THOC6 TRAIP TRIR TRMU U2AF1 UBXN11 WASHC1 WRAP53 YJU2B YPEL1 ZBTB48 ZNF692 ZRSR2
